Organism: Homo sapiens
Source: PTMsigDB
Category: kinase substrate sites from in vitro kinase-to-phosphosite screens

Substrates and sites (71):
- OSBP (oxysterol binding protein): S386
- PRDX6 (peroxiredoxin 6): S186
- MTHFD1 (methylenetetrahydrofolate dehydrogenase, cyclohydrolase and formyltetrahydrofolate synthetase 1): S318
- APEH (acylaminoacyl-peptide hydrolase): S187
- SHTN1 (shootin 1): S473
- CALU (calumenin): S69
- PUF60 (poly(U) binding splicing factor 60): S461
- PEA15 (proliferation and apoptosis adaptor protein 15): S116
- SET (SET nuclear proto-oncogene): S38
- SUMO2 (small ubiquitin like modifier 2): S28
- SEC13 (SEC13 homolog, nuclear pore and COPII component): S184
- TMOD3 (tropomodulin 3): S25
- SPTBN1 (spectrin beta, non-erythrocytic 1): S2184
- UBR7 (ubiquitin protein ligase E3 component n-recognin 7): S265
- PRRC2A (proline rich coiled-coil 2A): S458
- RBM14 (RNA binding motif protein 14): S520
- FLNA (filamin A): S481
- BOD1L1 (biorientation of chromosomes in cell division 1 like 1): S2907
- PRRC2C (proline rich coiled-coil 2C): S785
- LMO7 (LIM domain 7): S1176
- SLK (STE20 like kinase): S518; S344
- RABEP1 (rabaptin, RAB GTPase binding effector protein 1): S407
- RNF20 (ring finger protein 20): S42
- RPS27A (ribosomal protein S27a): S57
- CRIP2 (cysteine rich protein 2): S115
- TCOF1 (treacle ribosome biogenesis factor 1): S1192
- BORCS7 (BLOC-1 related complex subunit 7): S45
- INF2 (inverted formin 2): S1194
- FAM120A (family with sequence similarity 120 member A): S417
- SNW1 (SNW domain containing 1): S182
- CLNS1A (chloride nucleotide-sensitive channel 1A): S198
- CCT8 (chaperonin containing TCP1 subunit 8): S143
- GAB1 (GRB2 associated binding protein 1): S547
- HERC1 (HECT and RLD domain containing E3 ubiquitin protein ligase family member 1): S1514
- SRRM2 (serine/arginine repetitive matrix 2): S2280
- HNRNPH1 (heterogeneous nuclear ribonucleoprotein H1): S23
- AMPD2 (adenosine monophosphate deaminase 2): S109
- PPP2R5A (protein phosphatase 2 regulatory subunit B'alpha): S472
- LARP1 (La ribonucleoprotein 1, translational regulator): S554
- CTTN (cortactin): S345
- SPTAN1 (spectrin alpha, non-erythrocytic 1): S1286
- RIOK2 (RIO kinase 2): S412
- TBC1D5 (TBC1 domain family member 5): S541
- CLASP2 (cytoplasmic linker associated protein 2): S313
- PTGES3 (prostaglandin E synthase 3): S82
- S100A11 (S100 calcium binding protein A11): S35
- RAB11FIP1 (RAB11 family interacting protein 1): S500
- CLASP1 (cytoplasmic linker associated protein 1): S545
- RPRD2 (regulation of nuclear pre-mRNA domain containing 2): S1032
- EIF5 (eukaryotic translation initiation factor 5): S10
- PDIA4 (protein disulfide isomerase family A member 4): S470
- RPSA (ribosomal protein SA): S2
- RANBP3 (RAN binding protein 3): S57
- VIM (vimentin): S438
- CSE1L (chromosome segregation 1 like): S366
- CDC42EP1 (CDC42 effector protein 1): S343
- UTP14A (UTP14A small subunit processome component): S691
- HTRA2 (HtrA serine peptidase 2): S338
- ERH (ERH mRNA splicing and mitosis factor): S2
- PLPBP (pyridoxal phosphate binding protein): S244
- JPT2 (Jupiter microtubule associated homolog 2): S45
- PIKFYVE (phosphoinositide kinase, FYVE-type zinc finger containing): S307
- C2CD5 (C2 calcium dependent domain containing 5): S307
- LRBA (LPS responsive beige-like anchor protein): S1237
- DFFA (DNA fragmentation factor subunit alpha): S37; S28
- GPS1 (G protein pathway suppressor 1): S479
- CCT3 (chaperonin containing TCP1 subunit 3): S420
- ARFGAP1 (ARF GTPase activating protein 1): S345
- ATXN3 (ataxin 3): S260
- ARFGAP3 (ARF GTPase activating protein 3): S385
- TPI1 (triosephosphate isomerase 1): S106

Kinase: TSSK2 (testis specific serine kinase 2)
